# congenital myasthenic syndrome 19

Organism: Danio rerio
Source: Alliance of Genome Resources disease annotations
Evidence codes: IEA electronic annotation

A congenital myasthenic syndrome characterized by autosomal recessive inheritance of defects in the neuromuscular junction resulting in generalized muscle weakness, exercise intolerance, and respiratory insufficiency that has material basis in homozygous mutation in the COL13A1 gene on chromosome 10q22.

Associated genes (1):
- col13a1 (collagen, type XIII, alpha 1): implicated via orthology, IEA based on COL13A1 (Hsa), Col13a1 (Mmu)

Identifier: DOID:0110673
Synonyms: CMS19; COL13A1-RELATED CONDITION
Parent terms: is a autosomal recessive disease; is a congenital myasthenic syndrome
